regulation of endosome organization
Rattus norvegicus, Gene Ontology annotations

Any process that modulates the frequency, rate or extent of endosome organization.

Identifier: GO:1904978
Synonyms: regulation of endosome organisation
Parent terms: is a regulation of organelle organization
Regulates: regulates endosome organization
Child terms with annotated genes: negative regulation of endosome organization (1); positive regulation of endosome organization (3); regulation of intralumenal vesicle formation (3)
Aspect: biological process
Evidence codes: ISO sequence orthology

Genes annotated directly (1):
- Tom1 (target of myb1 membrane trafficking protein): involved in, ISO

Further genes annotated to more specific terms (4):
Pld3 Synj1 Pld4 Prkn
